Organism: Danio rerio
Source: Gene Ontology annotations
Aspect: biological process
Evidence codes: IBA biological aspect of ancestor; ISS sequence or structural similarity

Genes annotated directly (1):
- spata2 (spermatogenesis associated 2): involved in, ISS; IBA

Further genes annotated to more specific terms (1):
cpne1

GO term: regulation of tumor necrosis factor-mediated signaling pathway
Any process that modulates the rate or extent of the tumor necrosis factor-mediated signaling pathway. The tumor necrosis factor-mediated signaling pathway is the series of molecular signals generated as a consequence of tumor necrosis factor binding to a cell surface receptor.
Identifier: GO:0010803
Synonyms: regulation of TNF signaling; regulation of TNF-mediated signaling pathway; regulation of tumor necrosis factor-mediated signalling pathway
Parent terms: is a regulation of cytokine-mediated signaling pathway
Regulates: regulates tumor necrosis factor-mediated signaling pathway
Child terms with annotated genes: positive regulation of tumor necrosis factor-mediated signaling pathway (1)
